Organism: Gallus gallus
Source: Gene Ontology annotations
Aspect: biological process
Evidence codes: IEA electronic annotation

Genes annotated directly (1):
- SLC25A16 (solute carrier family 25 member 16): involved in, IEA

Further genes annotated to more specific terms (2):
- SLC25A17 (solute carrier family 25 member 17)
- SLC25A42 (solute carrier family 25 member 42)

GO term: coenzyme A transport
The directed movement of coenzyme A into, out of or within a cell, or between cells, by means of some agent such as a transporter or pore. Coenzyme A, 3'-phosphoadenosine-(5')diphospho(4')pantatheine, is an acyl carrier in many acylation and acyl-transfer reactions in which the intermediate is a thiol ester.
Identifier: GO:0015880
Parent terms: is a organophosphate ester transport; is a nucleobase-containing compound transport; is a sulfur compound transport
Child terms with annotated genes: coenzyme A transmembrane transport (3)
